etretinate
Homo sapiens, DSigDB

Evidence: approved drug, ChEMBL activity

Targets (1):
- GMNN (geminin DNA replication inhibitor): Potency 26608.6 nM
